GO term: positive regulation of calcium ion transport
Species: Macaca mulatta
Database: Gene Ontology annotations
Description: Any process that activates or increases the frequency, rate or extent of the directed movement of calcium ions into, out of or within a cell, or between cells, by means of some agent such as a transporter or pore.
Identifier: GO:0051928
Synonyms: positive regulation of calcium transport; up regulation of calcium ion transport; up-regulation of calcium ion transport; upregulation of calcium ion transport
Parent terms: is a positive regulation of monoatomic ion transport; is a regulation of calcium ion transport
Regulates: positively regulates calcium ion transport
Child terms with annotated genes: positive regulation of calcium ion import (8); positive regulation of calcium ion transmembrane transport (26)
Aspect: biological process
Evidence codes: IEA electronic annotation; ISS sequence or structural similarity

Genes annotated directly (2):
- CCL3 (chemokine (C-C motif) ligand 3): involved in, ISS
- F2R (coagulation factor II thrombin receptor): involved in, ISS

Genes annotated directly: involved in, IEA (13):
ATP2B1, CACNA1D, CACNB2, CCL5, CCR1, CRACR2A, FFAR1, LILRA5, MYLK, ORAI1, STIM2, WFS1, WNK3

Further genes annotated to more specific terms (31):
- APLNR (apelin receptor)
- CAPN3 (calpain 3)
- CASQ1 (calsequestrin 1)
- CD19 (CD19 molecule)
- CEMIP (cell migration inducing hyaluronidase 1)
- CX3CL1 (C-X3-C motif chemokine ligand 1)
- CXCL10 (C-X-C motif chemokine ligand 10)
- CXCL11 (C-X-C motif chemokine ligand 11)
- CXCL12 (C-X-C motif chemokine ligand 12)
- DRD1 (dopamine receptor D1)
- F2 (coagulation factor II, thrombin)
- F2RL3 (F2R like thrombin or trypsin receptor 3)
- GCG (glucagon)
- GPER1 (G protein-coupled estrogen receptor 1)
- GRM6 (glutamate metabotropic receptor 6)
- LACRT (lacritin)
- LGALS3 (galectin 3)
- MS4A1 (membrane spanning 4-domains A1)
- NPSR1 (neuropeptide S receptor 1)
- P2RX4 (purinergic receptor P2X 4)
- P2RX7 (purinergic receptor P2X 7)
- PDGFB (platelet derived growth factor subunit B)
- PDGFRB (platelet derived growth factor receptor beta)
- PDPK1 (3-phosphoinositide dependent protein kinase 1)
- PLCG1 (phospholipase C gamma 1)
- SNCA (synuclein alpha)
- SRI (sorcin)
- THY1 (Thy-1 cell surface antigen)
- TRPC1 (transient receptor potential cation channel subfamily C member 1)
- TRPC3 (transient receptor potential cation channel subfamily C member 3)
- TRPV2 (transient receptor potential cation channel subfamily V member 2)
